Organism: Mus musculus
Source: Rat Genome Database disease ontology annotations
Evidence codes: IMP mutant phenotype; ISO sequence orthology

Genes annotated directly (28):
- Agtr1a (angiotensin II receptor, type 1a): ISO PMID:14982483
- Agtr2 (angiotensin II receptor, type 2): ISO PMID:14982483
- Aif1 (allograft inflammatory factor 1): ISO PMID:19070908
- Casp3 (caspase 3): treatment, ISO PMID:24939579
- Casp8 (caspase 8): treatment, ISO PMID:24939579
- Casp9 (caspase 9): treatment, ISO PMID:24939579
- Ccn2 (cellular communication network factor 2): ISO PMID:19080126
- Eng (endoglin): IMP PMID:23022174; ISO PMID:22151990
- Fas (Fas cell surface death receptor): ISO PMID:9927315
- Hif1a (hypoxia inducible factor 1, alpha subunit): ISO PMID:15161688; ISO from CTD PMID:23065176
- Hmox1 (heme oxygenase 1): treatment, ISO PMID:22247972
- Ifng (interferon gamma): ISO from CTD PMID:11121210
- Igf2 (insulin-like growth factor 2): ISO PMID:11213353
- Il10 (interleukin 10): ISO PMID:23968122 | treatment, ISO PMID:23788042
- Il18 (interleukin 18): ISO from CTD PMID:11121210
- Il1b (interleukin 1 beta): ISO from CTD PMID:11121210
- Lcn2 (lipocalin 2): ISO PMID:23331620
- Mapk1 (mitogen-activated protein kinase 1): ISO from CTD PMID:22247605
- Mapk3 (mitogen-activated protein kinase 3): ISO from CTD PMID:22247605
- Mir122 (microRNA 122): ISO from CTD PMID:32422326
- Nos1 (nitric oxide synthase 1, neuronal): ISO from CTD PMID:20726721
- Pcna (proliferating cell nuclear antigen): ISO from CTD PMID:21931560
- Pecam1 (platelet/endothelial cell adhesion molecule 1): ISO PMID:22227376
- Ptgs1 (prostaglandin-endoperoxide synthase 1): ISO PMID:17699727
- Ptgs2 (prostaglandin-endoperoxide synthase 2): ISO PMID:17699727
- Sod1 (superoxide dismutase 1, soluble): ISO from CTD PMID:22247605
- Sod2 (superoxide dismutase 2, mitochondrial): ISO from CTD PMID:11121210
- Tnf (tumor necrosis factor): ISO from CTD PMID:11121210

Disease: Experimental Radiation Injuries
Experimentally produced harmful effects of ionizing or non-ionizing RADIATION in CHORDATA animals.
Identifier: DOID:9000855
Synonyms: Experimental Radiation Injury
Parent terms: is a Radiation Injuries; is a Animal Disease Models
